Disease: primary ciliary dyskinesia 44
Species: Homo sapiens
Database: Rat Genome Database disease ontology annotations
Description: A primary ciliary dyskinesia characterized by recurrent sinopulmonary infections, defective mucociliary clearance, short respiratory epithelial cell motile cilia with decreased motility, and absence of situs inversus that has material basis in homozygous or compound heterozygous mutation in the NEK10 gene on chromosome 3p24.1.
Identifier: DOID:0111851
Synonyms: CILD44; primary ciliary dyskinesia 44 without situs inversus
Parent terms: is a autosomal recessive disease; is a primary ciliary dyskinesia
Evidence codes: IAGP association of genotype and phenotype

Genes annotated directly (1):
- NEK10 (NIMA related kinase 10): IAGP from ClinVar; IAGP from OMIM; IAGP from ClinVar PMID:25741868
